cellular response to amphetamine
Caenorhabditis elegans, Gene Ontology annotations

Any process that results in a change in state or activity of a cell (in terms of movement, secretion, enzyme production, gene expression, etc.) as a result of an amphetamine stimulus. Amphetamines consist of a group of compounds related to alpha-methylphenethylamine.

Identifier: GO:0071419
Parent terms: is a response to amphetamine; is a cellular response to amine stimulus
Aspect: biological process
Evidence codes: IMP mutant phenotype

Genes annotated directly (3):
- cat-2 (Biopterin-dependent aromatic amino acid hydroxylase family profile domain-containing protein;Tyrosine 3-monooxygenase): involved in, IMP PMID:20410438
- dat-1 (Sodium-dependent dopamine transporter): involved in, IMP PMID:20410438
- dop-2 (Dopamine receptor 2): involved in, IMP PMID:20410438
